# B-cell Childhood Acute Lymphoblastic Leukemia

Organism: Homo sapiens
Source: miEAA, HMDD precursor

microRNAs (1):
- hsa-mir-21
